Organism: Homo sapiens
Source: miEAA, NPInter mature

microRNAs (2):
- hsa-miR-520f-3p
- hsa-miR-1224-3p

microRNA set: MYEOV2
